Organism: Homo sapiens
Source: miEAA, miRBase Seed family mature

microRNAs (1):
hsa-miR-4444

microRNA set: UCGAGUU
